Organism: Homo sapiens
Source: Harmonizome dataset HMDB Metabolites of Enzymes
Set type: metabolite
Association: protein-metabolite associations by manual literature curation
Measurement: association by literature curation

Genes (34):
APOA1, APOA4, APOA5, APOB, APOC3, APOE, CD36, CEL, CES1, CETP, CPT1A, CPT1B, CPT2, DGAT1, DGAT2, LIPA, LIPC, LIPE, LIPF, LIPG, LPL, MGLL, MOGAT1, MOGAT2, MOGAT3,
MTTP, P4HB, PLB1, PNLIP, PNLIPRP1, PNLIPRP2, PNPLA3, PNPLA4, SLC27A1

Set: TG(20:0/20:3n6/18:3(9Z,12Z,15Z))
Link: http://www.hmdb.ca/metabolites/HMDB45964
